NKX2-3 (NK2 homeobox 3)
Homo sapiens, ChEA3 tissue library, innate immunity

Content: genes co-expressed with the factor in samples of this tissue

Co-expressed genes (300):
PPP1R12BP2, CTD-2224J9.7, XXBAC-B476C20.10, AC005336.4, FEV, RP11-334E6.2, HDAC1P2, RP1-169K13.3, THAP12P1, RP11-398A8.1, PSMC1P4, RP11-302M6.4, SLX9P1, RP11-1217F2.1, AP000568.2, IGKV1-6, RP1-4G17.5, LOC440461, RTEL1P1, IGKV1D-12, IGHV4-28, ACTBP7, IGKV6-21, HGFAC, RP11-145E5.5,
FRG1KP, EPN3, HCG4B, IGKV1-8, IGKV1-27, IGKV1-16, HMGN2P4, XXBAC-BPG248L24.12, PLA2G5, RP11-540D14.8, EFHB, IGKV3D-15, ZMYND10, MTND2P29, PMS2P2, CDC42P1, RP11-275F13.3, HSD17B6, ABCC6P1, IGKV1-39, IGKV1-12, FERMT1, RP11-79P5.10, RP11-20I23.3, SDHAP3,
MNS1, PRSS22, XXBAC-BPG181M17.5, REEP6, IGKV1-33, AC090958.1, CATSPERE, IGKV1-17, CNNM3, AGRP, ZMYND12, EIF1AY, MAP10, C7orf57, VSIG10L, ATG4C, ARV1, GPR150, BCKDHA, GOT2, FKBP7, PDE6G, NBPF2P, DPY19L2P3, PPP2R1B,
WDFY1, SNHG33, RRAS, UBA3, GAPDHP70, IGKV2-30, PIP5KL1, PCBD1, GLTPD2, RP11-1021N1.1, CCDC7, COQ8B, CDIP1, IGHV4-39, PKD1L1, EPM2A, PDCD2L, KLK4, ATP6V1G2-DDX39B, HCG4P5, FAAP24, CYP2R1, SIGLEC17P, SUMF2, CTD-3092A11.1,
MPHOSPH6, SLC16A13, SLC67A1-AS, CTSV, ZNF713, POM121B, RAB6C-AS1, DZANK1, RMDN2, ZNF487, SPATA20, RP11-333E13.2, FAM180B, DEPDC7, IGKV2D-29, ZNF596, TMEM59, SNAPC5, TNNI2, ADK, TCAF1P1, NSUN4, AC018755.18, RP11-613M10.9, ANKRA2,
AP1S1, AGBL3, HSPA14, SHLD3, TIMM10B, IVNS1ABP, LRRC47, BBS9, INTS15, MESD, ANKRD20A1, AC104532.2, AMDHD1, GLB1, TSLIG2, STX16, MPC1, CTDSPL2, AC243687.1, USP26, AC007325.4, HMGN5, SRARP, TMEM150B, BSG,
POMC, HGH1, MOK, PCYOX1, VAMP3, GRK4, ZNF343, ANOS2P, MTATP8P2, ATP1B4, PIK3R1, RNASEL, RPS2P32, MAIP1, ZNF43, LSM4, MRPS21P9, KDSR, IMP3, SDR39U1, CSTF1, RCE1, UBE2L5, SCAMP3, SRD5A3,
DRG2, IFI27L1, ZNF737, EMC7, UTP3, IGLV3-10, IGHV2-26, GOPC, GTF2H1, POLR3F, TMEM14B, GINM1, FDX2, PCGF1, SH3RF2, CCDC34, PIP4P2, ACSS1, SPIN2B, EDEM2, ZNF57, SMIM7, RAB11A, LRPAP1, RTN2,
PNPLA3, NUBPL, CTSO, CREG1, HEATR3, MMGT1, PDHB, ING2, DUSP28, EPDR1, NPAT, TOR1A, MEI1, LPCAT4, ACBD3, F8A2, ZNF708, IGKV2-28, IDNK, DPP3, PDK3, R3HCC1L, THEM6, RARS1, PANK2,
MCAM, SLC35D1, ERG28, IER3IP1, AC009133.22, AGTRAP, CDNF, CLYBL, ASCL2, ANKRD39, CHMP2B, RP11-77K12.1, RNF121, NDUFAF7, ZNF821, FRAT2, PIK3R4, G6PC3, ZHX1-C8orf76, UNC50, C5orf15, RGL3, TIGD6, BOLA2, TCEAL1,
FTCDNL1, C2orf69, METTL25, CAMKK1, MICU1, C9orf85, LHX4, PMS2P4, CALHM1, DORIP1, MYL11, TMED4, TSPAN12, ANGEL1, MED8, TTI1, FAF2, LRRC37A5P, TMA16, TATDN1, SLC35B1, ZNF420, TXNDC12, ZBTB49, CD99,
SETD9, HAS3, MED9, DGCR6, ZNF254, GDAP2, TMEM35B, MRGPRF, TBCE, ISCU, PPP1CA, AC006486.9, ECHS1, RP11-864I4.1, PPIB, MTCO1P15, PDSS2, C11orf58, SLC66A3, TAPBPL, CWC15, HSPBP1, SPATC1L, SERGEF, ZDHHC21
